GO term: negative regulation of lipid transport
Species: Sus scrofa
Database: Gene Ontology annotations
Description: Any process that stops, prevents, or reduces the frequency, rate or extent of the directed movement of lipids into, out of or within a cell, or between cells, by means of some agent such as a transporter or pore.
Identifier: GO:0032369
Synonyms: down regulation of lipid transport; down-regulation of lipid transport; downregulation of lipid transport
Parent terms: is a regulation of lipid transport; is a negative regulation of transport; is a negative regulation of lipid localization
Regulates: negatively regulates lipid transport
Child terms with annotated genes: negative regulation of sterol transport (6); negative regulation of intracellular lipid transport (1); negative regulation of fatty acid transport (3); negative regulation of steroid hormone secretion (4)
Aspect: biological process
Evidence codes: IEA electronic annotation

Genes annotated directly: involved in, IEA (4):
- ITGAV (integrin subunit alpha V)
- ITGB3 (integrin subunit beta 3)
- NR1H2 (nuclear receptor subfamily 1 group H member 2)
- NR1H3 (nuclear receptor subfamily 1 group H member 3)

Further genes annotated to more specific terms (13):
APOC3 KCNK9 ADIPOQ PCSK9 EGF THBS1 IRS2 TP53 FIS1 CRY2 MAPK3 SHH CRY1
